# SORT1

Organism: Homo sapiens
Source: miEAA, NPInter mature

microRNAs (76):
hsa-miR-1224-3p hsa-miR-1252-5p hsa-miR-1253 hsa-miR-1255a hsa-miR-1255b-5p hsa-miR-1258 hsa-miR-125b-5p hsa-miR-1260a hsa-miR-1260b hsa-miR-127-5p hsa-miR-1284 hsa-miR-1303 hsa-miR-140-3p hsa-miR-146a-3p hsa-miR-146b-3p hsa-miR-149-3p hsa-miR-181a-3p hsa-miR-181b-5p hsa-miR-181c-3p hsa-miR-181d-5p hsa-miR-184 hsa-miR-186-3p hsa-miR-200b-3p hsa-miR-200c-3p hsa-miR-202-3p
hsa-miR-204-5p hsa-miR-211-5p hsa-miR-216a-3p hsa-miR-216b-5p hsa-miR-218-1-3p hsa-miR-2909 hsa-miR-3064-5p hsa-miR-3065-3p hsa-miR-3121-3p hsa-miR-3163 hsa-miR-3169 hsa-miR-3170 hsa-miR-3185 hsa-miR-3192-5p hsa-miR-3199 hsa-miR-32-3p hsa-miR-330-3p hsa-miR-335-3p hsa-miR-372-3p hsa-miR-377-3p hsa-miR-380-3p hsa-miR-382-3p hsa-miR-4262 hsa-miR-4264 hsa-miR-429
hsa-miR-432-3p hsa-miR-450b-3p hsa-miR-518a-3p hsa-miR-520d-3p hsa-miR-524-3p hsa-miR-527 hsa-miR-539-5p hsa-miR-545-3p hsa-miR-548c-3p hsa-miR-548m hsa-miR-554 hsa-miR-576-3p hsa-miR-582-3p hsa-miR-584-5p hsa-miR-586 hsa-miR-590-3p hsa-miR-593-3p hsa-miR-595 hsa-miR-621 hsa-miR-622 hsa-miR-6504-5p hsa-miR-658 hsa-miR-659-3p hsa-miR-7153-5p hsa-miR-769-3p
hsa-miR-770-5p
